Disease: platelet-type bleeding disorder 20
Species: Rattus norvegicus
Database: Rat Genome Database disease ontology annotations
Description: A blood platelet disease characterized by autosomal dominant inheritance of increased bleeding tendency, thrombocytopenia, decreased platelet dense granules and ATP secretion, and impaired megakaryocyte maturation that has material basis in heterozygous mutation in the SLFN14 gene on chromosome 17q12.
Identifier: DOID:0111055
Synonyms: autosomal dominant thrombocytopenia with platelet secretion defect; BDPLT20; SLFN14-related condition
Parent terms: is a autosomal dominant disease; is a blood platelet disease; is a Inherited Blood Coagulation Disease; is a Hemorrhage
Evidence codes: ISO sequence orthology

Genes annotated directly (1):
- Slfn14 (schlafen family member 14): ISO from OMIM; ISO from ClinVar PMID:25741868
